# Methysergide

Organism: Homo sapiens
Source: Harmonizome dataset DrugBank Drug Targets
Set type: drug
Association: protein-drug associations by manual literature curation
Measurement: association by literature curation

Genes (8):
HTR1A, HTR1B, HTR1E, HTR1F, HTR2A, HTR2B, HTR2C, HTR7

Link: http://www.drugbank.ca/drugs/DB00247
